Organism: Bos taurus
Source: Gene Ontology annotations
Aspect: cellular component
Evidence codes: IBA biological aspect of ancestor; IEA electronic annotation; ISS sequence or structural similarity

Genes annotated directly (2):
- BRCA1 (BRCA1 DNA repair associated): part of, IEA; ISS; IBA
- BARD1 (BRCA1 associated RING domain 1): part of, IBA; IEA

GO term: BRCA1-BARD1 complex
A heterodimeric complex comprising BRCA1 and BARD1, which possesses ubiquitin ligase activity and is involved in genome maintenance, possibly by functioning in surveillance for DNA damage.
Identifier: GO:0031436
Parent terms: is a nuclear ubiquitin ligase complex
